# positive regulation of telomere capping

Organism: Homo sapiens
Source: miEAA, miRPathDB GO Biological process mature

microRNAs (7):
hsa-miR-141-3p, hsa-miR-199a-3p, hsa-miR-221-3p, hsa-miR-494-3p, hsa-miR-550a-3p, hsa-miR-6853-5p, hsa-miR-9-3p
